Disease: Atherogenic dyslipidaemia
Species: Homo sapiens
Database: DisGeNET, all sources
UMLS: C4524040
Class: Disease or Syndrome

Score below 0.1, mostly text-mined (36):
CETP, APOA5, APOA1, APOC3, LPL, LRP1, IL17D, MYDGF, IL27, ABCA1, APOE, CD34, DPP4, ENG, FABP5, GALNT2, GOT2, LALBA, LCAT, NUCB2, SERPINE1, PPARA, PPARG, PTPN1, REN,
RXRG, TCF7L2, USF1, VCAM1, CNBP, XPR1, SULF2, RETN, PCSK9, ENHO, LINC01194
